# iron ion binding

Organism: Dictyostelium discoideum
Source: Gene Ontology annotations
Aspect: molecular function
Evidence codes: IBA biological aspect of ancestor; IEA electronic annotation; ISS sequence or structural similarity

Binding to an iron (Fe) ion.

Genes annotated directly (3):
- dohh-1 (PBS lyase HEAT-like repeat-containing protein): enables, ISS
- dohh-2 (PBS lyase HEAT-like repeat-containing protein): enables, ISS
- jcdG (cupin region-containing protein): enables, ISS

Genes annotated directly: enables, IEA (67):
- adi1 (ARD/ARD' family protein)
- CYP508A1-1 (cytochrome P450 family protein)
- CYP508A1-2 (cytochrome P450 family protein)
- CYP508A2-1 (cytochrome P450 family protein)
- CYP508A2-2 (cytochrome P450 family protein)
- CYP508A3-1 (cytochrome P450 family protein)
- CYP508A3-2 (cytochrome P450 family protein)
- CYP508A4 (cytochrome P450 family protein)
- CYP508B1 (cytochrome P450 family protein)
- CYP508C1 (cytochrome P450 family protein)
- CYP508D1 (cytochrome P450 family protein)
- CYP51 (cytochrome P450 family protein)
- CYP513A1 (cytochrome P450 family protein)
- CYP513A3 (cytochrome P450 family protein)
- CYP513B1 (cytochrome P450 family protein)
- CYP513C1 (cytochrome P450 family protein)
- CYP513D1 (cytochrome P450 family protein)
- CYP513E1 (cytochrome P450 family protein)
- CYP513F1 (cytochrome P450 family protein)
- CYP514A1 (cytochrome P450 family protein)
- CYP514A2 (cytochrome P450 family protein)
- CYP514A4 (cytochrome P450 family protein)
- CYP515A1 (cytochrome P450 family protein)
- CYP515B1 (cytochrome P450 family protein)
- CYP516A1 (cytochrome P450 family protein)
- CYP516B1 (cytochrome P450 family protein)
- CYP517A1 (cytochrome P450 family protein)
- CYP517A2 (cytochrome P450 family protein)
- CYP517A4 (cytochrome P450 family protein)
- CYP518A1 (cytochrome P450 family protein)
- CYP518B1 (cytochrome P450 family protein)
- CYP519A1 (cytochrome P450 family protein)
- CYP519B1 (cytochrome P450 family protein)
- CYP519C1 (cytochrome P450 family protein)
- CYP519D1 (cytochrome P450 family protein)
- CYP519E1 (cytochrome P450 family protein)
- CYP520A1 (cytochrome P450 family protein)
- CYP520B1 (cytochrome P450 family protein)
- CYP521A1 (cytochrome P450 family protein)
- CYP522A1 (cytochrome P450 family protein)
- CYP524A1 (cytochrome P450 family protein)
- CYP525A1 (cytochrome P450 family protein)
- CYP554A1 (cytochrome P450 family protein)
- CYP555A1 (cytochrome P450 family protein)
- CYP556A1 (cytochrome P450 family protein)
- DDB_G0269788 (C-4 methyl sterol oxidase)
- DDB_G0269908 (hypothetical protein)
- DDB_G0270778 (hypothetical protein)
- DDB_G0270946 (C-4 methyl sterol oxidase)
- DDB_G0274231 (hypothetical protein)
- DDB_G0275385 (hypothetical protein)
- DDB_G0279611 (sterol desaturase family protein)
- DDB_G0281783 (hypothetical protein)
- DDB_G0283003 (hypothetical protein)
- DDB_G0284409 (hypothetical protein)
- DDB_G0285501 (hypothetical protein)
- DDB_G0286203 (hypothetical protein)
- DDB_G0287555 (cysteine dioxygenase)
- DDB_G0287671 (hypothetical protein)
- DDB_G0293582 (2-oxoglutarate and Fe-dependent oxygenase family protein)
- haao (3-hydroxyanthranilate 3,4-dioxygenase)
- lipA (hypothetical protein)
- miox (inositol oxygenase)
- nfu1 (NIF system FeS cluster assembly domain-containing protein)
- pah (phenylalanine 4-monooxygenase)
- phyA (prolyl 4-hydroxylase)
- xdh (xanthine dehydrogenase)

Genes annotated directly: enables, IBA (12):
- abcE1 (4Fe-4S ferredoxin, iron-sulfur binding domain-containing protein)
- DDB_G0269050 (hypothetical protein)
- DDB_G0273105 (cytochrome b5 domain-containing protein)
- DDB_G0273145 (hypothetical protein)
- DDB_G0273449 (hypothetical protein)
- DDB_G0273577 (hypothetical protein)
- DDB_G0273599 (hypothetical protein)
- DDB_G0273837 (delta 9 fatty acid desaturase)
- DDB_G0284809 (HesB/YadR/YfhF domain-containing protein)
- DDB_G0288801 (cytochrome b5 domain-containing protein)
- dph3 (diphthamide biosynthesis protein 3)
- dph4 (DNAJ heat shock N-terminal domain-containing protein)

Further genes annotated to more specific terms (3):
- DDB_G0279843 (hypothetical protein)
- alkB (alkylated DNA repair protein)
- fxn (hypothetical protein)

Identifier: GO:0005506
Synonyms: iron binding
Parent terms: is a transition metal ion binding
Child terms with annotated genes: ferrous iron binding (7); ferric iron binding (1)
